Organism: Canis lupus familiaris
Source: Gene Ontology annotations
Aspect: molecular function
Evidence codes: IEA electronic annotation

Genes annotated directly: enables, IEA (55):
A0A8I3MAX1, A0A8I3MCM3, A0A8I3MH18, A0A8I3MM17, A0A8I3MNZ0, A0A8I3MQY8, A0A8I3MRN0, A0A8I3MRU3, A0A8I3MXU3, A0A8I3N1F7, A0A8I3N1G2, A0A8I3N826, A0A8I3NA25, A0A8I3NAD0, A0A8I3NC32, A0A8I3ND54, A0A8I3NQC2, A0A8I3NR59, A0A8I3NV24, A0A8I3NWX3, A0A8I3NYA5, A0A8I3P5K7, A0A8I3P9X6, A0A8I3PCD0, A0A8I3PCM6,
A0A8I3PE16, A0A8I3PEE9, A0A8I3PGY0, A0A8I3PKK5, A0A8I3PM04, A0A8I3PN30, A0A8I3PND9, A0A8I3PT40, A0A8I3PU77, A0A8I3PUD8, A0A8I3Q0V8, A0A8I3Q9P7, A0A8I3QJ55, A0A8I3QJH4, A0A8I3QY77, A0A8I3QZC7, A0A8I3RP06, A0A8I3RRJ0, A0A8I3RSZ0, A0A8I3RTI6, A0A8I3RTS3, A0A8I3RVL9, A0A8I3RXJ6, A0A8I3RXR6, A0A8I3S056,
A0A8I3S3Z8, A0A8I3S5F9, A0A8I3S9J4, POLQ, TERT

Further genes annotated to more specific terms (4):
DKC1, TEP1, TERF1, TERF2

GO term: RNA-directed DNA polymerase activity
Catalysis of the reaction: a 2'-deoxyribonucleoside 5'-triphosphate + DNA(n) = diphosphate + DNA(n+1); RNA-template-directed extension of the 3'-end of a DNA strand by one deoxynucleotide at a time.
Identifier: GO:0003964
Parent terms: is a DNA polymerase activity
Child terms with annotated genes: telomerase activity (5)
